Organism: Homo sapiens
Source: miEAA, miRWalk GO mature

microRNAs (53):
- hsa-miR-376a-3p
- hsa-miR-9-5p
- hsa-miR-196a-5p
- hsa-miR-15a-5p
- hsa-miR-204-5p
- hsa-miR-93-5p
- hsa-miR-140-3p
- hsa-miR-124-3p
- hsa-miR-497-5p
- hsa-miR-155-5p
- hsa-miR-148a-3p
- hsa-miR-320a-3p
- hsa-miR-98-5p
- hsa-miR-335-5p
- hsa-miR-10a-5p
- hsa-miR-215-5p
- hsa-miR-194-5p
- hsa-miR-455-3p
- hsa-miR-197-3p
- hsa-miR-378a-3p
- hsa-miR-141-3p
- hsa-miR-122-5p
- hsa-miR-200c-3p
- hsa-miR-30c-5p
- hsa-miR-192-5p
- hsa-miR-99b-5p
- hsa-miR-484
- hsa-miR-424-5p
- hsa-miR-186-5p
- hsa-miR-24-3p
- hsa-miR-376a-5p
- hsa-miR-34a-5p
- hsa-miR-324-5p
- hsa-miR-193a-3p
- hsa-miR-7-5p
- hsa-miR-21-5p
- hsa-let-7b-5p
- hsa-miR-149-5p
- hsa-miR-30c-1-3p
- hsa-miR-93-3p
- hsa-miR-92a-3p
- hsa-miR-130b-3p
- hsa-miR-181a-5p
- hsa-miR-16-5p
- hsa-let-7e-5p
- hsa-miR-128-3p
- hsa-miR-103a-3p
- hsa-miR-125b-5p
- hsa-miR-138-5p
- hsa-miR-320c
- hsa-miR-26b-5p
- hsa-miR-199b-5p
- hsa-miR-101-3p

microRNA set: GO0004712 protein serine threonine tyrosine kinase activity
